Malignant neoplasm of pharynx
Homo sapiens, Enrichr library DisGeNET

Set type: genes associated with a disease
Resource: https://www.disgenet.org

Genes (36):
- MAP2K1 (mitogen-activated protein kinase kinase 1)
- ADH4 (alcohol dehydrogenase 4 (class II), pi polypeptide)
- ADH1B (alcohol dehydrogenase 1B (class I), beta polypeptide)
- CYP1A1 (cytochrome P450 family 1 subfamily A member 1)
- TWIST2 (twist family bHLH transcription factor 2)
- GSTT1 (glutathione S-transferase theta 1)
- CTAG1B (cancer/testis antigen 1B)
- EZH2 (enhancer of zeste 2 polycomb repressive complex 2 subunit)
- XRCC3 (X-ray repair cross complementing 3)
- HDAC9 (histone deacetylase 9)
- PIK3CA (phosphatidylinositol-4,5-bisphosphate 3-kinase catalytic subunit alpha)
- ADH1A (alcohol dehydrogenase 1A (class I), alpha polypeptide)
- ADH1C (alcohol dehydrogenase 1C (class I), gamma polypeptide)
- HELQ (helicase, POLQ like)
- CALCA (calcitonin related polypeptide alpha)
- AKT2 (AKT serine/threonine kinase 2)
- AKR1A1 (aldo-keto reductase family 1 member A1)
- CTAG1A (cancer/testis antigen 1A)
- PPL (periplakin)
- FAS (Fas cell surface death receptor)
- GSTP1 (glutathione S-transferase pi 1)
- CYP2E1 (cytochrome P450 family 2 subfamily E member 1)
- MGMT (O-6-methylguanine-DNA methyltransferase)
- DNMT1 (DNA methyltransferase 1)
- ORM2 (orosomucoid 2)
- AKT1 (AKT serine/threonine kinase 1)
- GSTM1 (glutathione S-transferase mu 1)
- IL1B (interleukin 1 beta)
- GSEC (G-quadruplex forming sequence containing lncRNA)
- ADH5 (alcohol dehydrogenase 5 (class III), chi polypeptide)
- ALDH2 (aldehyde dehydrogenase 2 family member)
- ADH7 (alcohol dehydrogenase 7 (class IV), mu or sigma polypeptide)
- LAMC3 (laminin subunit gamma 3)
- XRCC2 (X-ray repair cross complementing 2)
- SMUG1 (single-strand-selective monofunctional uracil-DNA glycosylase 1)
- ATM (ATM serine/threonine kinase)
